Homologous wasting disease
Homo sapiens, Enrichr library Rare Diseases AutoRIF Gene Lists

Set type: genes associated with a disease
Resource: https://amp.pharm.mssm.edu/geneshot/

Genes (101):
- ABO (ABO, alpha 1-3-N-acetylgalactosaminyltransferase and alpha 1-3-galactosyltransferase)
- AHR (aryl hydrocarbon receptor)
- APC (APC regulator of Wnt signaling pathway)
- APCS (amyloid P component, serum)
- BCR (BCR activator of RhoGEF and GTPase)
- C2 (complement C2)
- C3 (complement C3)
- CCL2 (C-C motif chemokine ligand 2)
- CCL5 (C-C motif chemokine ligand 5)
- CCR5 (C-C motif chemokine receptor 5)
- CCR7 (C-C motif chemokine receptor 7)
- CCR9 (C-C motif chemokine receptor 9)
- CD14 (CD14 molecule)
- CD19 (CD19 molecule)
- CD1A (CD1a molecule)
- CD1D (CD1d molecule)
- CD27 (CD27 molecule)
- CD274 (CD274 molecule)
- CD28 (CD28 molecule)
- CD33 (CD33 molecule)
- CD34 (CD34 molecule)
- CD38 (CD38 molecule)
- CD4 (CD4 molecule)
- CD40 (CD40 molecule)
- CD44 (CD44 molecule (IN blood group))
- CD5 (CD5 molecule)
- CD52 (CD52 molecule)
- CD68 (CD68 molecule)
- CD69 (CD69 molecule)
- CD80 (CD80 molecule)
- CD86 (CD86 molecule)
- CIC (capicua transcriptional repressor)
- CR1 (complement C3b/C4b receptor 1 (Knops blood group))
- CR2 (complement C3d receptor 2)
- CRP (C-reactive protein)
- CSF3R (colony stimulating factor 3 receptor)
- CTLA4 (cytotoxic T-lymphocyte associated protein 4)
- CXCL10 (C-X-C motif chemokine ligand 10)
- CXCL9 (C-X-C motif chemokine ligand 9)
- CXCR3 (C-X-C motif chemokine receptor 3)
- CXCR4 (C-X-C motif chemokine receptor 4)
- EFS (embryonal Fyn-associated substrate)
- FAS (Fas cell surface death receptor)
- FLT3 (fms related receptor tyrosine kinase 3)
- FOXP3 (forkhead box P3)
- FRY (FRY microtubule binding protein)
- GALE (UDP-galactose-4-epimerase)
- GAN (gigaxonin)
- GZMB (granzyme B)
- HGF (hepatocyte growth factor)
- HLA-A (major histocompatibility complex, class I, A)
- HLA-B (major histocompatibility complex, class I, B)
- HLA-C (major histocompatibility complex, class I, C)
- HLA-DPB1 (major histocompatibility complex, class II, DP beta 1)
- HLA-DQB1 (major histocompatibility complex, class II, DQ beta 1)
- HLA-DRB1 (major histocompatibility complex, class II, DR beta 1)
- HLA-G (major histocompatibility complex, class I, G)
- HP (haptoglobin)
- ICAM1 (intercellular adhesion molecule 1)
- ICOS (inducible T cell costimulator)
- IFNG (interferon gamma)
- IL10 (interleukin 10)
- IL15 (interleukin 15)
- IL17C (interleukin 17C)
- IL18 (interleukin 18)
- IL2 (interleukin 2)
- IL21 (interleukin 21)
- IL21R (interleukin 21 receptor)
- IL2RA (interleukin 2 receptor subunit alpha)
- IL2RG (interleukin 2 receptor subunit gamma)
- IL6 (interleukin 6)
- IL7 (interleukin 7)
- ITCH (itchy E3 ubiquitin protein ligase)
- JAK2 (Janus kinase 2)
- KIT (KIT proto-oncogene, receptor tyrosine kinase)
- KLRK1 (killer cell lectin like receptor K1)
- KY (kyphoscoliosis peptidase)
- LUM (lumican)
- MICA (MHC class I polypeptide-related sequence A)
- MSC (musculin)
- MTOR (mechanistic target of rapamycin kinase)
- NOD2 (nucleotide binding oligomerization domain containing 2)
- NRM (nurim)
- NUCLEOLIN (nucleolin multifunctional protein)
- PDC (phosducin)
- PDCD1 (programmed cell death 1)
- RAG2 (recombination activating 2)
- REN (renin)
- SCD (stearoyl-CoA desaturase)
- SCT (secretin)
- STAT1 (signal transducer and activator of transcription 1)
- STAT3 (signal transducer and activator of transcription 3)
- TBX21 (T-box transcription factor 21)
- TG (thyroglobulin)
- TGFB1 (transforming growth factor beta 1)
- TLR4 (toll like receptor 4)
- TLR9 (toll like receptor 9)
- TNC (tenascin C)
- TNF (tumor necrosis factor)
- TNFSF13B (TNF superfamily member 13b)
- WT1 (WT1 transcription factor)
